Organism: Homo sapiens
Source: Harmonizome dataset HMDB Metabolites of Enzymes
Set type: metabolite
Association: protein-metabolite associations by manual literature curation
Measurement: association by literature curation

Genes (34):
- APOA1 (apolipoprotein A1)
- APOA4 (apolipoprotein A4)
- APOA5 (apolipoprotein A5)
- APOB (apolipoprotein B)
- APOC3 (apolipoprotein C3)
- APOE (apolipoprotein E)
- CD36 (CD36 molecule (CD36 blood group))
- CEL (carboxyl ester lipase)
- CES1 (carboxylesterase 1)
- CETP (cholesteryl ester transfer protein)
- CPT1A (carnitine palmitoyltransferase 1A)
- CPT1B (carnitine palmitoyltransferase 1B)
- CPT2 (carnitine palmitoyltransferase 2)
- DGAT1 (diacylglycerol O-acyltransferase 1)
- DGAT2 (diacylglycerol O-acyltransferase 2)
- LIPA (lipase A, lysosomal acid type)
- LIPC (lipase C, hepatic type)
- LIPE (lipase E, hormone sensitive type)
- LIPF (lipase F, gastric type)
- LIPG (lipase G, endothelial type)
- LPL (lipoprotein lipase)
- MGLL (monoglyceride lipase)
- MOGAT1 (monoacylglycerol O-acyltransferase 1)
- MOGAT2 (monoacylglycerol O-acyltransferase 2)
- MOGAT3 (monoacylglycerol O-acyltransferase 3)
- MTTP (microsomal triglyceride transfer protein)
- P4HB (prolyl 4-hydroxylase subunit beta)
- PLB1 (phospholipase B1)
- PNLIP (pancreatic lipase)
- PNLIPRP1 (pancreatic lipase related protein 1)
- PNLIPRP2 (pancreatic lipase related protein 2 (gene/pseudogene))
- PNPLA3 (patatin like domain 3, 1-acylglycerol-3-phosphate O-acyltransferase)
- PNPLA4 (patatin like domain 4, phospholipase and triacylglycerol lipase)
- SLC27A1 (solute carrier family 27 member 1)

Gene list: TG(22:1(13Z)/20:1(11Z)/20:3n6)
Link: http://www.hmdb.ca/metabolites/HMDB51600
